LINC00570
Homo sapiens, Enrichr library lncHUB lncRNA Co-Expression

Set type: genes whose expression correlates most with the named gene across public RNA-seq samples
Resource: https://amp.pharm.mssm.edu/lnchub/

Genes (100):
- A1CF (APOBEC1 complementation factor)
- AADAC (arylacetamide deacetylase)
- ABCB4 (ATP binding cassette subfamily B member 4)
- ABHD1 (abhydrolase domain containing 1)
- ADH6 (alcohol dehydrogenase 6 (class V))
- AGMO (alkylglycerol monooxygenase)
- AKR1C4 (aldo-keto reductase family 1 member C4)
- ANG (angiogenin)
- ANGPTL3 (angiopoietin like 3)
- ANKS4B (ankyrin repeat and sterile alpha motif domain containing 4B)
- AOX1 (aldehyde oxidase 1)
- APCS (amyloid P component, serum)
- APOC1 (apolipoprotein C1)
- APOC4 (apolipoprotein C4)
- AQP9 (aquaporin 9)
- ASGR1 (asialoglycoprotein receptor 1)
- ASPDH (aspartate dehydrogenase domain containing)
- C3orf85 (chromosome 3 open reading frame 85)
- C4BPB (complement component 4 binding protein beta)
- C8A (complement C8 alpha chain)
- CA5A (carbonic anhydrase 5A)
- CCDC152 (coiled-coil domain containing 152)
- CCDC196 (coiled-coil domain containing 196)
- CCL15 (C-C motif chemokine ligand 15)
- CCL16 (C-C motif chemokine ligand 16)
- CES2 (carboxylesterase 2)
- CFHR2 (complement factor H related 2)
- CLDN14 (claudin 14)
- CPB2 (carboxypeptidase B2)
- CYP2C8 (cytochrome P450 family 2 subfamily C member 8)
- CYP2C9 (cytochrome P450 family 2 subfamily C member 9)
- CYP2E1 (cytochrome P450 family 2 subfamily E member 1)
- CYP3A4 (cytochrome P450 family 3 subfamily A member 4)
- CYP3A43 (cytochrome P450 family 3 subfamily A member 43)
- CYP4A22 (cytochrome P450 family 4 subfamily A member 22)
- CYP4F2 (cytochrome P450 family 4 subfamily F member 2)
- CYP8B1 (cytochrome P450 family 8 subfamily B member 1)
- DCXR (dicarbonyl and L-xylulose reductase)
- DEPDC7 (DEP domain containing 7)
- EBPL (EBP like)
- ENPP7 (ectonucleotide pyrophosphatase/phosphodiesterase 7)
- F11 (coagulation factor XI)
- F12 (coagulation factor XII)
- FAM8A1 (family with sequence similarity 8 member A1)
- FMO3 (flavin containing dimethylaniline monoxygenase 3)
- FMO5 (flavin containing dimethylaniline monoxygenase 5)
- FUOM (fucose mutarotase)
- GALR3 (galanin receptor 3)
- GJB1 (gap junction protein beta 1)
- GLUL (glutamate-ammonia ligase)
- GLYCTK (glycerate kinase)
- GPT (glutamic--pyruvic transaminase)
- HAO1 (hydroxyacid oxidase 1)
- HJV (hemojuvelin BMP co-receptor)
- HPD (4-hydroxyphenylpyruvate dioxygenase)
- HPR (haptoglobin-related protein)
- HSD11B1 (hydroxysteroid 11-beta dehydrogenase 1)
- HSPB9 (heat shock protein family B (small) member 9)
- ITIH1 (inter-alpha-trypsin inhibitor heavy chain 1)
- KCNU1 (potassium calcium-activated channel subfamily U member 1)
- LECT2 (leukocyte cell derived chemotaxin 2)
- MASP2 (MBL associated serine protease 2)
- MLXIPL (MLX interacting protein like)
- MOGAT2 (monoacylglycerol O-acyltransferase 2)
- MTTP (microsomal triglyceride transfer protein)
- NADK2 (NAD kinase 2, mitochondrial)
- NAGS (N-acetylglutamate synthase)
- NAT2 (N-acetyltransferase 2)
- NR1I2 (nuclear receptor subfamily 1 group I member 2)
- NR1I3 (nuclear receptor subfamily 1 group I member 3)
- NUDT7 (nudix hydrolase 7)
- OTC (ornithine transcarbamylase)
- PCK2 (phosphoenolpyruvate carboxykinase 2, mitochondrial)
- PLA2G12B (phospholipase A2 group XIIB)
- PLG (plasminogen)
- PON1 (paraoxonase 1)
- PPP1R3G (protein phosphatase 1 regulatory subunit 3G)
- PRAP1 (proline rich acidic protein 1)
- PROC (protein C, inactivator of coagulation factors Va and VIIIa)
- RGSL1 (regulator of G protein signaling like 1)
- RNASE4 (ribonuclease A family member 4)
- RTP3 (receptor transporter protein 3)
- SELENOP (selenoprotein P)
- SERPINA4 (serpin family A member 4)
- SERPINC1 (serpin family C member 1)
- SERPIND1 (serpin family D member 1)
- SLC16A11 (solute carrier family 16 member 11)
- SLC17A2 (solute carrier family 17 member 2)
- SLC27A5 (solute carrier family 27 member 5)
- SLC2A2 (solute carrier family 2 member 2)
- SLC30A10 (solute carrier family 30 member 10)
- SLCO1B3 (solute carrier organic anion transporter family member 1B3)
- SLCO1B3-SLCO1B7 (SLCO1B3-SLCO1B7 readthrough)
- SMIM2 (small integral membrane protein 2)
- TM6SF2 (transmembrane 6 superfamily member 2)
- TST (thiosulfate sulfurtransferase)
- TTC38 (tetratricopeptide repeat domain 38)
- TTPA (alpha tocopherol transfer protein)
- UGT2B10 (UDP glucuronosyltransferase family 2 member B10)
- ZNF511-PRAP1 (ZNF511-PRAP1 readthrough)
